Set: PMC2896697-425939.f1.xls-UP-hsa-miR-1979
Species: Homo sapiens
Database: Enrichr library Rummagene signatures
Study: PMC2896697
Set type: gene sets mined from supplementary tables of open-access papers
Resource: https://rummagene.com/

Labelled up (78):
MTG2, LGR6, H6PD, MYOM3, SPRING1, ADCY1, PRDM16, ALPK3, PAPPA, GSTM4, VPS13B, LONRF2, CACUL1, PTPRT, NIPAL3, TBC1D24, CARHSP1, MAP3K14, PKNOX2, EIF4G3, RAB11FIP4, POLR1B, CALHM1, GPR26, NFASC,
USP49, SPOUT1, CYTH1, ADCY6, CCNJL, KPNA6, MAFK, TMEM181, CBL, DNAJB12, SYT2, CGNL1, ASB1, ZC3H7B, TLDC2, TMEM182, PER1, ZNF605, NSL1, IGF2BP1, SCRN1, SEC14L2, BSDC1, THSD4, NR2C2,
SLC25A42, TNNI1, MDN1, GSG1L, ELOVL6, HBS1L, GNB1L, BNC2, IL6R, VASH1, KMT2A, FOSL2, ST7L, KIF1A, NDST1, MCOLN2, IFFO2, MTAP, OTUD7B, SLC7A2, CACNA2D2, MAPT, PPARA, RPS6KA2, SVOP,
AMOTL1, CCDC9B, DSTYK
